GO term: negative regulation of bone mineralization
Species: Homo sapiens
Database: Gene Ontology annotations
Description: Any process that stops, prevents, or reduces the frequency, rate or extent of bone mineralization.
Identifier: GO:0030502
Synonyms: down regulation of bone mineralization; down-regulation of bone mineralization; downregulation of bone mineralization
Parent terms: is a negative regulation of ossification; is a regulation of bone mineralization; is a negative regulation of biomineral tissue development
Regulates: negatively regulates bone mineralization
Child terms with annotated genes: negative regulation of bone mineralization involved in bone maturation (4)
Aspect: biological process
Evidence codes: IBA biological aspect of ancestor; IDA direct assay; IEA electronic annotation; IMP mutant phenotype; ISS sequence or structural similarity; NAS non-traceable author statement

Genes annotated directly (13):
- AHSG (alpha 2-HS glycoprotein): involved in, ISS; IBA
- BCOR (BCL6 corepressor): involved in, IMP PMID:19578371
- CCL3 (C-C motif chemokine ligand 3): involved in, IDA (occurs in osteoblast) PMID:21403648
- CCR1 (C-C motif chemokine receptor 1): involved in, IMP (occurs in osteoblast) PMID:21403648
- ECM1 (extracellular matrix protein 1): involved in, IDA PMID:11165938
- ENPP1 (ectonucleotide pyrophosphatase/phosphodiesterase 1): involved in, ISS
- FGF23 (fibroblast growth factor 23): involved in, IDA PMID:18282132
- GREM1 (gremlin 1, DAN family BMP antagonist): involved in, IMP PMID:15539560
- MIR208A (microRNA 208a): involved in, ISS (occurs in preosteoblast)
- PTK2B (protein tyrosine kinase 2 beta): involved in, ISS; IEA
- SRGN (serglycin): involved in, IDA PMID:16870619
- STATH (statherin): involved in, NAS PMID:1313424
- TRPM4 (transient receptor potential cation channel subfamily M member 4): involved in, ISS

Further genes annotated to more specific terms (3):
RFLNB, RFLNA, PTH
